USP34
Homo sapiens, miEAA, NPInter mature

microRNAs (47):
- hsa-miR-410-3p
- hsa-miR-130a-3p
- hsa-miR-519d-3p
- hsa-miR-106a-3p
- hsa-miR-149-3p
- hsa-miR-382-5p
- hsa-miR-670-5p
- hsa-miR-212-5p
- hsa-miR-188-3p
- hsa-miR-6835-3p
- hsa-miR-376b-3p
- hsa-miR-5195-3p
- hsa-miR-494-3p
- hsa-miR-384
- hsa-miR-760
- hsa-miR-18b-5p
- hsa-miR-132-3p
- hsa-miR-23a-3p
- hsa-miR-6866-3p
- hsa-miR-668-3p
- hsa-miR-18a-3p
- hsa-miR-155-3p
- hsa-miR-23c
- hsa-miR-224-5p
- hsa-miR-376a-3p
- hsa-miR-488-3p
- hsa-miR-205-5p
- hsa-miR-19b-1-5p
- hsa-miR-23b-3p
- hsa-miR-93-3p
- hsa-miR-22-3p
- hsa-miR-145-3p
- hsa-miR-216a-3p
- hsa-miR-20b-3p
- hsa-miR-31-5p
- hsa-miR-218-1-3p
- hsa-miR-526b-3p
- hsa-miR-6884-5p
- hsa-miR-106b-3p
- hsa-miR-4735-5p
- hsa-miR-211-3p
- hsa-miR-377-3p
- hsa-miR-151a-3p
- hsa-miR-342-3p
- hsa-miR-204-3p
- hsa-miR-376c-3p
- hsa-miR-1306-3p
